NPDC1 (Homo sapiens): relations recorded in curated interaction databases

NPDC1 interacts with ACY3 (BioGRID) [PMID 33961781]; AQR (BioGRID) [PMID 33961781]; ARL6IP5 (BioGRID) [PMID 26186194]; ATP11A (IntAct/BioGRID) [PMID 26186194, 28514442, 33961781]; C3orf52 (IntAct/BioGRID) [PMID 32296183]; CCND1 (BioGRID/HPRD) [PMID 11042687]; CCND2 (BioGRID/HPRD) [PMID 11042687]; CCND3 (BioGRID/HPRD) [PMID 11042687]; CDK2 (BioGRID/HPRD) [PMID 11042687]; CPT1A (BioGRID) [PMID 21988832]; CUL3 (BioGRID) [PMID 35563538]; CYSRT1 (IntAct/BioGRID) [PMID 32296183]; DAD1 (BioGRID) [PMID 33961781]; E2F1 (BioGRID/HPRD) [PMID 9181131, 11042687]; EMD (IntAct/BioGRID) [PMID 32296183]; FHL5 (IntAct/BioGRID) [PMID 32296183]; GGCX (BioGRID) [PMID 33961781]; H1-6 (IntAct/BioGRID) [PMID 26186194, 28514442, 33961781]; HINFP (BioGRID) [PMID 17577209]; HNRNPK (IntAct/BioGRID/HPRD) [PMID 16189514, 32296183]; KHDRBS2 (IntAct/BioGRID) [PMID 25416956, 32296183]; KRTAP1-1 (IntAct/BioGRID) [PMID 32296183]; KRTAP1-3 (IntAct/BioGRID) [PMID 32296183]; KRTAP10-1 (BioGRID) [PMID 25416956]; KRTAP10-3 (BioGRID) [PMID 25416956].
NPDC1 interacts with KRTAP10-5 (IntAct/BioGRID) [PMID 25416956]; KRTAP10-6 (IntAct/BioGRID) [PMID 32296183]; KRTAP10-7 (IntAct/BioGRID) [PMID 25416956, 32296183]; KRTAP10-8 (IntAct/BioGRID) [PMID 32296183]; KRTAP10-9 (IntAct/BioGRID) [PMID 25416956, 32296183]; KRTAP12-2 (IntAct/BioGRID) [PMID 32296183]; KRTAP12-3 (IntAct/BioGRID) [PMID 32296183]; KRTAP2-3 (BioGRID) [PMID 32296183]; KRTAP2-4 (IntAct/BioGRID) [PMID 32296183]; KRTAP4-1 (IntAct/BioGRID) [PMID 32296183]; KRTAP4-12 (IntAct/BioGRID/HPRD) [PMID 16189514]; KRTAP4-4 (IntAct/BioGRID) [PMID 32296183]; KRTAP5-9 (IntAct/BioGRID) [PMID 25416956, 32296183]; KRTAP9-3 (IntAct/BioGRID) [PMID 32296183]; MADD (HPRD) [PMID 10970871]; MAGT1 (BioGRID) [PMID 33961781]; MAL (IntAct/BioGRID) [PMID 32296183]; MDFI (IntAct/BioGRID/HPRD) [PMID 16189514, 25416956, 32296183]; MS4A13 (IntAct/BioGRID) [PMID 32296183]; NBPF19 (BioGRID) [PMID 32296183]; NCAPG2 (BioGRID) [PMID 33961781]; NOTCH2NLA (IntAct/BioGRID) [PMID 25416956, 32296183]; NOTCH2NLC (IntAct) [PMID 32296183]; PILRA (IntAct) [PMID 22396535, 30388101]; PLSCR1 (IntAct/BioGRID/HPRD) [PMID 16189514].
NPDC1 interacts with POMGNT2 (BioGRID) [PMID 26186194]; PTER (IntAct/BioGRID) [PMID 26186194, 28514442, 33961781]; PTPRF (BioGRID) [PMID 33961781]; RBMY1F (IntAct/BioGRID) [PMID 32296183]; RBMY1J (IntAct/BioGRID) [PMID 32296183]; RIGI (BioGRID) [PMID 32513696]; RNF213 (BioGRID) [PMID 33961781]; SEL1L3 (BioGRID) [PMID 33961781]; SNX17 (IntAct/BioGRID) [PMID 26186194, 28514442, 33961781]; TBC1D23 (IntAct/BioGRID) [PMID 26186194, 28514442, 33961781]; TCAF2 (IntAct/BioGRID) [PMID 26186194, 28514442, 33961781]; TFDP1 (BioGRID/HPRD) [PMID 11042687]; TMEM30A (BioGRID) [PMID 33961781]; TRIM25 (BioGRID) [PMID 29117863]; YJU2 (IntAct/BioGRID) [PMID 26186194, 28514442, 33961781]; ZDHHC20 (BioGRID) [PMID 33961781].